linc-MD1
Homo sapiens, miEAA, NPInter mature

microRNAs (2):
- hsa-miR-133b
- hsa-miR-135b-5p
